# cellular response to interferon-alpha

Organism: Bos taurus
Source: Gene Ontology annotations
Aspect: biological process
Evidence codes: IEA electronic annotation; ISS sequence or structural similarity

Any process that results in a change in state or activity of a cell (in terms of movement, secretion, enzyme production, gene expression, etc.) as a result of an interferon-alpha stimulus. Interferon-alpha is a type I interferon.

Genes annotated directly (2):
- IFNAR1 (interferon alpha and beta receptor subunit 1): involved in, IEA; ISS
- PDE12 (phosphodiesterase 12): involved in, IEA

Identifier: GO:0035457
Synonyms: cellular response to leukocyte interferon; cellular response to lymphoblast interferon; cellular response to lymphoblastoid interferon
Parent terms: is a response to interferon-alpha; is a cellular response to cytokine stimulus
